Organism: Homo sapiens
Source: DGIdb

Targets (21):
- PRB2 (proline rich protein BstNI subfamily 2): TTD
- PSMA1 (proteasome 20S subunit alpha 1): inhibitor; ChEMBL
- PSMA2 (proteasome 20S subunit alpha 2): inhibitor; ChEMBL
- PSMA3 (proteasome 20S subunit alpha 3): inhibitor; ChEMBL
- PSMA4 (proteasome 20S subunit alpha 4): inhibitor; ChEMBL
- PSMA5 (proteasome 20S subunit alpha 5): inhibitor; ChEMBL
- PSMA6 (proteasome 20S subunit alpha 6): inhibitor; ChEMBL
- PSMA7 (proteasome 20S subunit alpha 7): inhibitor; ChEMBL
- PSMA8 (proteasome 20S subunit alpha 8): inhibitor; ChEMBL
- PSMB1 (proteasome 20S subunit beta 1): inhibitor; ChEMBL
- PSMB10 (proteasome 20S subunit beta 10): inhibitor; ChEMBL
- PSMB11 (proteasome subunit beta 11): inhibitor; ChEMBL
- PSMB2 (proteasome 20S subunit beta 2): inhibitor; ChEMBL
- PSMB3 (proteasome 20S subunit beta 3): inhibitor; ChEMBL
- PSMB4 (proteasome 20S subunit beta 4): inhibitor; ChEMBL
- PSMB5 (proteasome 20S subunit beta 5): inhibitor; ChEMBL, DTC
- PSMB6 (proteasome 20S subunit beta 6): inhibitor; ChEMBL
- PSMB7 (proteasome 20S subunit beta 7): inhibitor; ChEMBL
- PSMB8 (proteasome 20S subunit beta 8): inhibitor; ChEMBL
- PSMB9 (proteasome 20S subunit beta 9): inhibitor; ChEMBL
- PSMC2 (proteasome 26S subunit, ATPase 2): inhibitor; TALC

Compound: MARIZOMIB
